# Muscle cells, Digit tip

Organism: Mus musculus
Source: singleCellBase
Tissue: Digit tip

Markers, PMID 32097654 (3):
- Myh11 (myosin, heavy polypeptide 11, smooth muscle)
- Notch3 (notch 3)
- Rgs5 (regulator of G-protein signaling 5)

Subtypes: Vascular smooth muscle cells
Papers: Cellular Heterogeneity and Lineage Restriction during Mouse Digit Tip Regeneration at Single-Cell Resolution
